GO term: lignin metabolic process
Species: Arabidopsis thaliana
Database: Gene Ontology annotations
Description: The chemical reactions and pathways involving lignins, a class of polymers of phenylpropanoid units.
Identifier: GO:0009808
Synonyms: lignin metabolism
Parent terms: is a phenylpropanoid metabolic process
Child terms with annotated genes: lignin biosynthetic process (43); lignin catabolic process (18)
Aspect: biological process
Evidence codes: IBA biological aspect of ancestor; IGI genetic interaction; IMP mutant phenotype; TAS traceable author statement

Genes annotated directly (12):
- GXMT1 (glucuronoxylan 4-O-methyltransferase-like protein (DUF579)): acts upstream of or within, IMP PMID:22893684
- UGT72E2 (UDP-Glycosyltransferase superfamily protein): acts upstream of or within, TAS PMID:15907484
- UGT72E1 (UDP-glucosyl transferase 72E1): acts upstream of or within, TAS PMID:15907484
- AT2G41480 (peroxidase superfamily protein): acts upstream of or within, IMP PMID:23551275
- AT5G64120 (Peroxidase superfamily protein): acts upstream of or within, IMP PMID:23551275
- AT4G19370 (chitin synthase, putative (DUF1218)): acts upstream of or within, IGI with AT1G31720 PMID:26930070
- AT1G05250 (Peroxidase superfamily protein): acts upstream of or within, IMP PMID:23551275
- eEF-1Bb1 (translation elongation factor EF1B/ribosomal protein S6 family protein): acts upstream of or within, IMP PMID:22272350
- DWF1 (cell elongation protein / DWARF1 / DIMINUTO (DIM)): acts upstream of or within, IMP PMID:21947665
- RPK2 (receptor-like protein kinase 2): acts upstream of or within, IMP PMID:17419837
- AT1G31720 (chitin synthase, putative (DUF1218)): acts upstream of or within, IGI with AT4G19370 PMID:26930070
- C4H (cinnamate-4-hydroxylase): acts upstream of or within, IMP PMID:19682296 | involved in, IBA

Further genes annotated to more specific terms (57):
FAH1, HCT, PRX52, CAD6, IRX12, PAL1, CAD5, ESB1, OMT1, BGLU40, LAC13, GT72B1, APX1, CAD9, CYP98A3, AT2G39430, CAD1, LAC2, CAD2, LAC6, LAC3, DGD1, BGLU45, AT2G22420, LAC7,
BGLU46, AT3G55230, LAC12, AT5G66390, LAC10, MYB58, LAC14, LAC11, AT1G07730, TT10, DFB, LAC16, CCOAMT, CCoAOMT1, LAC1, CTL2, AT4G13580, LAC5, CCR1, LAC8, ELI3-1, LAC17, BGLU41, ATCAD4, ELI3-2,
TRA2, MTO3, CAD3, BGLU47, AT5G01050, MYB63, AT3G24020
